Organism: Macaca mulatta
Source: Gene Ontology annotations
Aspect: biological process
Evidence codes: IBA biological aspect of ancestor; IEA electronic annotation

Genes annotated directly (6):
- A0A5F8A6Q5: involved in, IBA
- EMP2 (epithelial membrane protein 2): involved in, IBA; IEA
- GGA1 (golgi associated, gamma adaptin ear containing, ARF binding protein 1): involved in, IEA; IBA
- GGA2 (golgi associated, gamma adaptin ear containing, ARF binding protein 2): involved in, IEA; IBA
- GGA3 (golgi associated, gamma adaptin ear containing, ARF binding protein 3): involved in, IEA; IBA
- RIC3 (RIC3 acetylcholine receptor chaperone): involved in, IBA

Genes annotated directly: involved in, IEA (15):
PRRT1, FLNA, PLAUR, LOC712405, VCL, PTPRK, FGF10, USP4, JAM3, FGF7, CTNNB1, ARF6, VPS54, ANGPT1, PTPRU

GO term: protein localization to cell surface
A process in which a protein is transported to, or maintained in, a location within the external part of the cell wall and/or plasma membrane.
Identifier: GO:0034394
Synonyms: protein localisation at cell surface; protein localization at cell surface
Parent terms: is a intracellular protein localization
